Organism: Danio rerio
Source: FishEnrichr library GO Biological Process GeneRIF Predicted zscore
Set type: genes predicted for the term from their co-expression with genes already linked to it

Genes (70):
ajuba, dpt, akt2, krt8, tmprss4a, myh9a, col12a1b, cdh1, myo1cb, ybx1, anln, dtl, rab8a, ctsba, piezo1, creb3l2, flna, septin9a, slc16a3b, cxadr, mmp14b, prpf8, uhrf1, mylipa, chd8,
llgl1, heatr1, pard6gb, plxnb2a.1, yap1, itga5, cemip2, itpr3, plk1, il6st, micall2b, csnk1da, micall2a, vclb, ltbp3, lnx2b, pak4, ctnna1, ror2, top2a, ncaph, caprin2, mid1ip1l, ahctf1, dusp6,
fn1b, fermt2, slc25a25a, mthfd1b, rock2a, fn1a, trpv4, cad, pitpnaa, cd2ap, fgfr1a, ccnb2, tpcn2, sass6, ncapd2, tjp3, ehd1b, epcam, gspt1l, tnpo2a

Gene set: myo-inositol transport (GO:0015798)
